Organism: Dictyostelium discoideum
Source: Gene Ontology annotations
Aspect: biological process
Evidence codes: IBA biological aspect of ancestor

Genes annotated directly (1):
- DDB_G0278273 (hypothetical protein): involved in, IBA

Further genes annotated to more specific terms (46):
- DDB_G0276531 (hypothetical protein)
- DDB_G0268518 (hypothetical protein)
- hisS (histidine-tRNA ligase)
- tsfm (elongation factor Ts)
- DDB_G0289183 (hypothetical protein)
- DDB_G0278937 (hypothetical protein)
- DDB_G0279743 (hypothetical protein)
- DDB_G0290623 (hypothetical protein)
- DDB_G0272142 (hypothetical protein)
- DDB_G0277337 (beta-lactamase family protein)
- DDB_G0268114 (hypothetical protein)
- glyS (glycine-tRNA ligase)
- mileS (isoleucine-tRNA ligase)
- gatA (glutamyl-tRNA amidotransferase A subunit)
- DDB_G0279527 (hypothetical protein)
- mrpl16
- mtyrS (tyrosine-tRNA ligase)
- DDB_G0275673 (hypothetical protein)
- trmu (tRNA -methyltransferase)
- mrpl17 (ribosomal protein L17, mitochondrial)
- DDB_G0290299 (hypothetical protein)
- mserS (serine-tRNA ligase)
- gfm2 (mitochondrial translation elongation factor G)
- DDB_G0286199 (hypothetical protein)
- mleuS (leucine-tRNA ligase)
- gtpbp3 (GTP-binding protein 3)
- mrpl2
- DDB_G0283273 (hypothetical protein)
- DDB_G0278195 (hypothetical protein)
- DDB_G0288477 (hypothetical protein)
- DDB_G0283823 (hypothetical protein)
- DDB_G0288027 (hypothetical protein)
- argS1 (arginine-tRNA ligase)
- tufM (elongation factor Tu domain-containing protein)
- elp (elongation factor 2-like protein)
- mrpl21 (ribosomal protein L21, mitochondrial)
- DDB_G0275625 (hypothetical protein)
- DDB_G0287079 (hypothetical protein)
- DDB_G0276633 (hypothetical protein)
- gatC (glutamyl-tRNA amidotransferase C subunit)
- trmt5 (tRNA -methyltransferase)
- gatB (glutamyl-tRNA amidotransferase B subunit)
- gfm1 (mitochondrial translation elongation factor G)
- DDB_G0289461 (endonuclease/exonuclease/phosphatase domain-containing protein)
- mrps14
- DDB_G0283861 (hypothetical protein)

GO term: mitochondrial gene expression
The process of transcribing and translating the mitochondrial genome (mtDNA) to produce at least a subset of oxidative phosphorylation (OXPHOS) proteins, 2 rRNAs, and mitochondrial tRNAs, which are critical for ATP production. Protein maturation is included when required to form an active form of a product from an inactive precursor form.
Identifier: GO:0140053
Parent terms: is a gene expression
Child terms with annotated genes: mitochondrial RNA processing (14); mitochondrial transcription (1); mitochondrial translation (31)
